# Integrin-mediated Cell Adhesion(Mus musculus)

Organism: Mus musculus (genes given as human orthologs)
Source: Harmonizome dataset WikiPathways Pathways 2014
Set type: pathway

Genes (97):
RAP1B, ITGAX, ITGA11, ITGAD, ITGA1, HRAS, VCL, MAPK6, CAV2, PTK2, ARHGEF7, ITGA3, ITGA9, MAPK10, CAV3, SHC1, ITGB8, CAPN2, ITGA8, RAC2, AKT1, BCAR1, PAK6, MAP2K6, RAPGEF1,
ITGA7, ITGB7, ITGB3, ITGB1, SORBS1, MAPK1, CAPN10, PAK2, AKT3, PAK3, RAF1, ARAF, ITGB4, MAPK4, PAK4, CAV1, CAPN11, CAPN3, ROCK2, ITGA2B, CAPN7, ITGA6, ROCK1, RAP1A, ITGA2,
PAK1, MAP2K5, MAPK7, TNS1, MAP2K2, ITGB2, PIK3R2, SOS1, ZYX, ITGB6, ITGAE, MAPK12, VASP, ITGA5, GRB2, CAPN1, CSK, RAC3, ITGA10, GIT2, CAPN6, PDPK1, PXN, FYN, BRAF,
VAV3, ITGAV, MAP2K1, MAP2K3, TLN1, RAC1, ITGA4, RHO, VAV2, SRC, DOCK1, CAPN9, CAPN5, MYLK2, ITGAM, SHC3, ITGB5, CRK, ILK, ITGAL, AKT2, CAPNS1

Link: http://www.wikipathways.org/instance/WP6_r72138
